Organism: Homo sapiens
Source: miEAA, GO Annotations indirect mature

microRNAs (244):
hsa-miR-548s, hsa-miR-23b-3p, hsa-miR-6083, hsa-miR-125a-3p, hsa-miR-146a-5p, hsa-miR-935, hsa-miR-4772-3p, hsa-miR-6881-3p, hsa-miR-4745-5p, hsa-miR-3911, hsa-miR-510-3p, hsa-miR-1179, hsa-miR-6836-3p, hsa-miR-367-5p, hsa-miR-4279, hsa-miR-6778-5p, hsa-miR-6499-3p, hsa-miR-151a-5p, hsa-miR-3929, hsa-miR-1233-5p, hsa-miR-3924, hsa-miR-4534, hsa-miR-1225-3p, hsa-miR-4443, hsa-miR-1244,
hsa-miR-4701-3p, hsa-miR-3170, hsa-miR-190a-3p, hsa-miR-26a-5p, hsa-miR-4755-3p, hsa-let-7c-5p, hsa-miR-378a-5p, hsa-miR-6876-5p, hsa-miR-6747-3p, hsa-miR-1234-3p, hsa-miR-4684-5p, hsa-miR-585-5p, hsa-miR-619-5p, hsa-miR-6869-5p, hsa-miR-122-5p, hsa-miR-6088, hsa-miR-3689c, hsa-miR-200a-5p, hsa-miR-4269, hsa-miR-676-5p, hsa-miR-4639-3p, hsa-miR-6848-3p, hsa-miR-6720-3p, hsa-miR-6840-3p, hsa-miR-4710,
hsa-miR-6871-3p, hsa-miR-633, hsa-miR-650, hsa-miR-644a, hsa-miR-3187-3p, hsa-miR-3155a, hsa-miR-4781-3p, hsa-miR-7114-5p, hsa-miR-645, hsa-miR-6890-5p, hsa-miR-4695-5p, hsa-miR-6779-3p, hsa-miR-7107-5p, hsa-miR-6829-3p, hsa-miR-4708-5p, hsa-miR-513a-5p, hsa-miR-4284, hsa-miR-7977, hsa-miR-483-5p, hsa-miR-4738-3p, hsa-miR-3134, hsa-miR-4687-5p, hsa-miR-7855-5p, hsa-miR-6727-3p, hsa-miR-6780a-5p,
hsa-miR-942-5p, hsa-miR-6165, hsa-miR-5193, hsa-miR-1273h-5p, hsa-miR-6845-3p, hsa-miR-4770, hsa-miR-5587-5p, hsa-miR-30b-3p, hsa-miR-4485-5p, hsa-miR-3615, hsa-miR-4797-5p, hsa-miR-7847-3p, hsa-miR-5089-5p, hsa-miR-622, hsa-miR-24-3p, hsa-miR-4478, hsa-miR-1260b, hsa-miR-3667-3p, hsa-miR-4701-5p, hsa-miR-6785-5p, hsa-miR-324-5p, hsa-miR-1976, hsa-miR-454-5p, hsa-miR-5007-5p, hsa-miR-615-3p,
hsa-miR-4662a-5p, hsa-miR-149-3p, hsa-miR-1915-3p, hsa-miR-544a, hsa-miR-1277-5p, hsa-miR-6738-3p, hsa-miR-4728-3p, hsa-miR-640, hsa-miR-661, hsa-miR-433-3p, hsa-miR-8082, hsa-miR-3622b-3p, hsa-miR-4722-3p, hsa-miR-1470, hsa-miR-6734-3p, hsa-miR-5690, hsa-miR-4524a-3p, hsa-miR-143-3p, hsa-miR-5001-3p, hsa-miR-27b-3p, hsa-miR-3663-5p, hsa-miR-7106-5p, hsa-miR-3612, hsa-miR-5680, hsa-miR-627-3p,
hsa-miR-374c-3p, hsa-miR-4252, hsa-miR-4318, hsa-miR-6801-5p, hsa-miR-4728-5p, hsa-miR-17-5p, hsa-miR-4468, hsa-miR-6807-5p, hsa-miR-1304-3p, hsa-miR-223-5p, hsa-miR-6131, hsa-miR-5571-5p, hsa-miR-665, hsa-miR-7110-3p, hsa-miR-3622b-5p, hsa-miR-6779-5p, hsa-miR-493-3p, hsa-miR-3622a-5p, hsa-miR-892a, hsa-miR-5009-5p, hsa-miR-1281, hsa-miR-18a-3p, hsa-miR-4787-5p, hsa-miR-6776-5p, hsa-miR-6515-3p,
hsa-miR-197-3p, hsa-miR-548t-3p, hsa-miR-6506-5p, hsa-miR-542-3p, hsa-miR-4727-5p, hsa-miR-548ap-3p, hsa-miR-508-5p, hsa-miR-3155b, hsa-miR-3934-5p, hsa-miR-8058, hsa-miR-103a-2-5p, hsa-miR-4476, hsa-miR-335-5p, hsa-miR-3145-5p, hsa-miR-574-5p, hsa-miR-25-3p, hsa-miR-552-3p, hsa-miR-5011-5p, hsa-miR-151b, hsa-miR-6821-3p, hsa-miR-4703-3p, hsa-miR-6777-3p, hsa-miR-4435, hsa-miR-8485, hsa-miR-548aa,
hsa-miR-26b-5p, hsa-miR-6850-3p, hsa-miR-324-3p, hsa-miR-411-5p, hsa-miR-505-5p, hsa-miR-3157-5p, hsa-miR-1301-3p, hsa-miR-6715b-5p, hsa-miR-4290, hsa-miR-129-1-3p, hsa-miR-186-3p, hsa-miR-3622a-3p, hsa-miR-144-3p, hsa-miR-6764-5p, hsa-miR-4726-3p, hsa-miR-128-3p, hsa-miR-27a-3p, hsa-miR-6790-3p, hsa-miR-124-3p, hsa-miR-6861-5p, hsa-miR-1262, hsa-miR-873-5p, hsa-miR-4789-5p, hsa-miR-653-5p, hsa-miR-6768-5p,
hsa-miR-4481, hsa-miR-4691-3p, hsa-miR-498-5p, hsa-miR-6867-5p, hsa-miR-6069, hsa-miR-6791-3p, hsa-miR-147a, hsa-miR-150-5p, hsa-miR-6793-3p, hsa-miR-3689b-3p, hsa-miR-129-2-3p, hsa-miR-588, hsa-miR-4693-5p, hsa-miR-6843-3p, hsa-miR-6728-3p, hsa-miR-6794-3p, hsa-miR-193b-5p, hsa-miR-6883-5p, hsa-miR-3925-3p, hsa-miR-455-3p, hsa-miR-6799-5p, hsa-miR-517-5p, hsa-miR-6736-5p, hsa-miR-668-5p, hsa-miR-483-3p,
hsa-miR-5682, hsa-miR-3976, hsa-miR-200b-5p, hsa-miR-6890-3p, hsa-miR-196b-5p, hsa-miR-877-3p, hsa-miR-554, hsa-miR-1227-3p, hsa-miR-1303, hsa-miR-92b-3p, hsa-miR-6516-5p, hsa-miR-484, hsa-miR-6805-5p, hsa-miR-6855-5p, hsa-miR-1251-5p, hsa-miR-3689a-3p, hsa-miR-764, hsa-miR-4716-5p, hsa-miR-6812-3p

microRNA set: striated muscle contraction (GO:0006941)
